Gene list: prima-1 CTD 00004034
Species: Homo sapiens
Database: Enrichr library DSigDB
Set type: genes related to a drug: targets, kinase assay hits, perturbation signatures and literature links
Resource: http://tanlab.ucdenver.edu/DSigDB/DSigDBv1.0/

Genes (13):
- BAX (BCL2 associated X, apoptosis regulator)
- BBC3 (BCL2 binding component 3)
- BCL2L1 (BCL2 like 1)
- CASP3 (caspase 3)
- CDKN1A (cyclin dependent kinase inhibitor 1A)
- CYP2C19 (cytochrome P450 family 2 subfamily C member 19)
- CYP2C9 (cytochrome P450 family 2 subfamily C member 9)
- MDM2 (MDM2 proto-oncogene)
- PMAIP1 (phorbol-12-myristate-13-acetate-induced protein 1)
- TDP1 (tyrosyl-DNA phosphodiesterase 1)
- TP53 (tumor protein p53)
- TP73 (tumor protein p73)
- VEGFA (vascular endothelial growth factor A)
